# excitatory synapse assembly

Organism: Macaca mulatta
Source: Gene Ontology annotations
Aspect: biological process
Evidence codes: IBA biological aspect of ancestor; IEA electronic annotation

The aggregation, arrangement and bonding together of a set of components to form an excitatory synapse.

Genes annotated directly (1):
- LRRC4 (leucine rich repeat containing 4): involved in, IBA

Genes annotated directly: involved in, IEA (4):
- GRID2 (glutamate ionotropic receptor delta type subunit 2)
- NLGN1 (neuroligin 1)
- PLXNB2 (plexin B2)
- SRGAP2 (SLIT-ROBO Rho GTPase activating protein 2)

Further genes annotated to more specific terms (10):
C1QL2, C1QL3, CSMD2, NLGN2, NRXN1, NRXN2, NRXN3, RELN, SHANK3, ZDHHC12

Identifier: GO:1904861
Synonyms: excitatory synapse formation
Parent terms: is a synapse assembly
Child terms with annotated genes: postsynaptic density assembly (10)
